Organism: Rattus norvegicus
Source: Gene Ontology annotations
Aspect: molecular function
Evidence codes: IEA electronic annotation; ISO sequence orthology; ISS sequence or structural similarity

Genes annotated directly (1):
- Ada: enables, ISS; IEA; ISO

GO term: 2'-deoxyadenosine deaminase activity
Catalysis of the reaction: 2'-deoxyadenosine + H+ + H2O = 2'-deoxyinosine + NH4+.
Identifier: GO:0046936
Synonyms: deoxyadenosine deaminase reaction
Parent terms: is a hydrolase activity, acting on carbon-nitrogen (but not peptide) bonds, in cyclic amidines; is a deaminase activity
